Organism: Sus scrofa
Source: Gene Ontology annotations
Aspect: molecular function
Evidence codes: IBA biological aspect of ancestor; IEA electronic annotation

Genes annotated directly (1):
- CDK5RAP1 (CDK5 regulatory subunit associated protein 1): enables, IEA; IBA

GO term: tRNA-2-methylthio-N(6)-dimethylallyladenosine(37) synthase activity
Catalysis of the reaction: N(6)-dimethylallyladenosine(37) in tRNA + [sulfur carrier]-SH + AH2 + 2 S-adenosyl-L-methionine = 2-methylsulfanyl-N(6)-dimethylallyladenosine(37) in tRNA + [sulfur carrier]-H + 5'-deoxyadenosine + L-methionine + A + S-adenosyl-L-homocysteine + 2 H+.
Identifier: GO:0035597
Synonyms: i6A methylthiotransferase activity; N6-isopentenyladenosine methylthiotransferase activity; tRNA-2-methylthio-N(6)-dimethylallyladenosine synthase activity
Parent terms: is a methylthiotransferase activity; is a catalytic activity, acting on a tRNA
